visuospatial
Homo sapiens, Harmonizome dataset GeneRIF Biological Term Annotations

Set type: biological term
Association: gene-biological term associations from literature-supported statements describing functions of genes
Measurement: association by literature curation

Genes (11):
- APOE (apolipoprotein E)
- CHRNA4 (cholinergic receptor nicotinic alpha 4 subunit)
- DBH (dopamine beta-hydroxylase)
- DRD2 (dopamine receptor D2)
- KMO (kynurenine 3-monooxygenase)
- NPC1 (NPC intracellular cholesterol transporter 1)
- NRG1 (neuregulin 1)
- PSEN1 (presenilin 1)
- SLC6A3 (solute carrier family 6 member 3)
- SLC6A4 (solute carrier family 6 member 4)
- TREM2 (triggering receptor expressed on myeloid cells 2)
